Organism: Mus musculus
Source: ChIP-Atlas target genes
Method: ChIP-seq peaks within 1 kb of the transcription start site, averaged over public experiments; at most 1,000 genes are listed

Genes ranked by mean peak score (737):
Tfap4, Stat3, Abcb6, Gtf3c6, Dclre1c, Tmod3, Eapp, Psat1, Tex14, Kri1, Ubald2, Hacd4, Ilf3, Atosb, Alyref2, Rdm1, Ado, Erln, Stk40, Arnt, Akr1b1, Cbfa2t3, Degs1, Hif1a, Mrpl52,
Poldip3, Smim3, Dusp3, Cmas, Pacsin2, Hmox1, Sspn, Rbks, Babam2, Rac2, Zfp655, Prr13, Tmem229b, Dusp1, H4c14, Tmem140, Tinf2, Tdrd9, Ulbp1, H2-T24, Tspan32, Gsn, Tmem144, Mindy2, Klf10,
Cd151, Tmed3, Pgm2l1, Ninj1, Tti2, Pikfyve, Idh1, Grcc10, St7, Cd274, Nt5dc3, Rcn1, Zwint, Fhit, Zfp54, Dusp16, Ppm1k, Hint3, Nudt18, Vps45, Parp4, Six5, Pcx, Clcn3, Trim26,
S100a3, Mafa, Txnip, Ttc39a, Uba7, Pkd1l3, Nat9, Epor, Cic, Pgls, Laptm5, Mylip, Msh6, Zbtb18, Oasl1, Kbtbd7, Hemgn, Sars1, Pip4p1, Sema4d, Vcf2, Ticam1, Rnf44, Ahnak2, Parp12,
Cks2, Csrp1, Rnaseh2a, Dennd4b, Capza2, Wwp2, Atp6v0d1, Eif4ebp1, Tmcc2, Zfp219, Unc13d, Slc17a4, Ppif, Jund, Bhlhe40, Setd7, Gadd45g, Depdc1b, Amdhd2, Ypel5, Trip4, Colec11, Neil1, Dbt, Rmc1,
Syvn1, Epb42, Btg2, Scamp4, Adat3, AW549877, Usp36, Homer1, Plekhb1, Rpl35, Ccrl2, Zfp1, Acot11, Nr4a3, Cacna1c, Clic4, Spty2d1, Nkiras2, Gtpbp2, Psmd4, Setdb1, Mtmr4, Pheta2, Slc35a4, Apbb3,
Rassf1, Gpbp1, Fcgr1, Or4e2, Asb1, Rnf123, Mst1, Man2a1, Klhl21, Ubfd1, Ears2, Samsn1, Plekho2, Gp1ba, Rhoq, Angptl4, Abhd16a, Sord, Isca1, Impact, Rabgef1, Napa, Clec10a, Slc18a2, Ncapg2,
Natd1, Zfp36l1, Taok3, Cyth4, Mospd1, Nub1, Lpin2, Tedc1, Zfp945, Stk38l, Osm, Xpnpep1, Stx4a, Acot7, Rasgrp2, Vps72, Dapp1, Tbc1d15, Rpe, BC005537, Arl8a, Tbcel, Slc12a6, Mpzl2, Sfi1,
Tmx1, Dmtn, Atf3, Txnl4b, Dhx38, Rasal1, Parvb, Crlf3, AI467606, Shq1, Trim56, A930009A15Rik, Mrps23, Atp5mc2, Art4, Tuba1c, Csf2rb, Ost4, Flt3l, Asmt, Srp54c, Srp54b, Snca, Tcp11l2, Icam4,
P2ry14, Tgif1, Zfp622, Trp53inp2, Slc26a11, Sgsh, Vars1, D17H6S56E-5, Kmt2d, Bckdhb, Slc22a3, Cwc25, Calhm2, Ube2v1, Mob3c, Mrpl30, Mitd1, Csf2rb2, Lrriq3, Fundc2, Fpgt, Nxt2, Srd5a3, Ppox, Efcab8,
Slc2a5, Agbl5, Uvrag, Nme1, F2rl2, Stat1, Picalm, Cyp4x1, Cacul1, Sde2, Emc9, Mbnl1, Ifrd2, Add3, Dhcr7, Tubb4b, Gar1, Icam2, Erich1, Dnajb6, Tagln2, Ly96, Rrp1, Otos, Mynn,
Lrif1, Iba57, Ftdc2, Urod, Socs5, Kdm5a, Hectd3, Elmod2, Tef, Cltc, Ube2f, Spag9, Igtp, Garin5a, Emc10, Clcn5, Apobec3, Treml2, Nqo2, Psmb10, B3gnt9, Mgat4b, Ly6g5b, Gpr146, Chordc1,
Kat6a, Amer1, Psmd3, Mtpap, Lamtor4, Ndufs7, Myo9b, Haus8, Kmt2c, Zfp426, Tob2, Esco1, Tmem123, D16Ertd472e, S100a10, Lsm5, Apobec1, Zfp398, Slf2, Manbal, H3c13, H2bc18, Slc22a8, Rfesd, Gpbar1,
Afmid, Zfp13, Serf2, Rps11, Pak6, C9orf72, Spns3, Ocstamp, Rsrp1, Polr3e, Fem1b, Csnk1g2, Yipf2, Timm29, Rnasek, Mllt3, Ifi27, Braf, Nyx, Hnrnph2, Gla, Tpp1, Spta1, Ppp1r11, Fbp2,
Zfp740, Rnasel, Zfp91, Xkr9, Prmt5, Lpxn, Adpgk, 1110002E22Rik, Stx16, Slfn9, Prf1, Churc1, Atp10d, Herc6, Rchy1, Lmna, Insr, Wdr13, Irgm2, Gbp7, Ccz1, Susd6, Rab11b, Exosc4, Dtymk,
Ciart, Arid3b, Ppp2r5b, Gid8, Eef2k, Dcaf5, Herpud2, Pmvk, Mdc1, Ipo4, Snx32, Rpl27, Mylk3, Tnpo1, Stx8, Stoml2, Mcl1, H4f16, Cfap52, Abcf1, Rbck1, Mnd1, Ldb1, Gabpb2, Ubxn4,
Sik1, Gvin1, Gvin2, Cutc, Cox15, Chfr, Klhl6, Dok3, Abcb4, Snrpc, Shprh, Rnf14, Irf2bpl, Thg1l, Mterf4, Lmo2, H3c15, H3c14, Cyp17a1, Arid5a, Steap3, Lamp1, Ermp1, Gemin6, Wdr27,
Slc33a1, Cimap1b, Casp8ap2, B3galt4, 1600012H06Rik, Srp19, Nwd1, Fam110c, Inhca, Ube2h, Irag2, Fli1, Atxn7l1, Bbln, Yars1, Smarca2, S100pbp, Rfx5, Pik3r2, Cep120, Btbd10, Tatdn2, Srebf2, S100a4, Me2,
Ilf2, Hsp90ab1, Fam50a, Adamts3, Tmem86b, Tent2, Pkd1l2, Rnf115, Polr3c, Oas3, Irf2, Eaf2, C3ar1, Polr1has, Polr1h, Slc38a12, Rbms2, Pcyt1a, Dusp19, Ccnt1, Arl14epl, Ptpre, Gnpda1, Clta, Ppp1r7,
Pask, Pafah2, Crem, Cnot4, Vps37b, Rab11a, Nat10, Egr3, Peak1, Nt5c3, Hmg20a, H2bc6, Atg101, Vps18, Stam, Kctd5, Daxx, Tatdn3, Pde4a, Nsl1, Usp3, Tmc8, Tmc6, Fig4, B2m,
Ak9, Acp6, Smpd1, Galk2, Cops2, Zfp119b, Timm10, Psg16, Nek7, Mov10, Mbd2, Gpam, Clcn4, Zbtb39, Tars1, Smg8, Psmb8, Nxpe4, Fbxl17, Clca3a1, Rptor, Naf1, Naa35, Klf1, Clptm1l,
Uspl1, Prr12, Knl1, Znfx1, Cox6c, Ccdc107, Serpinb9, Ifitm1, Abracl, Vps26c, Trim16, Smim7, D5Ertd579e, Cxxc5, Stx18, Slc38a5, Psmb3, Neurl3, Krr1, H4c11, Zfp959, Ptprv, Ptpn7, Cela1, Zbtb2,
Trpm7, Ppp1r15a, Plekha4, Itgb2, Gusb, Zfp882, Usp9x, Usp38, Tmem242, Tfr2, Nr2c1, Lpar5, Foxo3, Eif5a, Ddx18, Cstf3, Bcl10, Senp2, Plin3, Dusp10, Akap7, 1700056E22Rik, Ran, Nuf2, Med6,
Sec22b, Prrg2, Nosip, Tut1, Tigit, Slc16a13, Npas4, Irf9, Wdr90, Samd9l, Nop58, Dcun1d5, Atf6, Aco1, Taf7, Rgs18, Fosl2, F10, Cish, Xrn1, Mill2, Cbl, Xaf1, Tcte3, Dynlt2a2,
Ermardl1, Dynlt2a3, Ddx5, Cep95, Tmem205, Sike1, Mrps31, Cd82, Ccdc159, Trim10, Smim14, Ctc1, Atp6v0c, Ubp1, Rnase4, Palb2, Kdsr, Dctn5, Ctsc, Btaf1, Avpi1, Ang, Crebrf, Acbd6, Wdfy2,
Gorasp2, Zfp846, Usp2, Srsf2, Smc3, Rbbp5, Pip5k1a, Mfsd11, Lat, Ctse, Bola1, Atp2a3, Mrpl34, Apol11b, U2surp, Slc2a3, Ptpn21, Ppp6r3, Nfe2, Dennd2c, Bmf, Aox1, Tnik, Oard1, Nfya,
Isy1, Fads3, Eid1, 2410002F23Rik, Zfp119a, Tlnrd1, Rfc1, Oser1, Cst3, Dnttip2, Actr3, Spns1, Soat2, Il6, Ago1, Pigm, E2f3, Dguok, Zfp687, Ubb, Pde4b, Havcr2, Slc30a10, Fyco1, Cyp2u1,
Ctdspl, Actl10, Pan2, Ermard, Cyp4f13, Xpo6, Uhrf1, Pf4, Ints12, Gstcd, Ank1, Npat, Insl6, Atm, Yae1d1, Trim34a, Mrpl39, Mrpl20, Ermardl2, Vps4b, E2f8, Spi1, Plek, H2ac19, H2ac18,
Ppat, Paics, Nop14, Slc75a1, Grk4, Ap4e1, Tep1, Mettl25b, Nup54, Isg20l2, Calr, BC003965, Nupr1, Myl6b, Krt88, Rab40c, Jmjd1c, H2-T22, Gm6034, Brd10, Egln2, Tut7, Ctla2a, Ctnna3, Specc1,
Nip7, Cog8, Apol11a, Slc67a1, H4c4, Ap2b1, Dvl2, Klf13, Gpr132, Pdss1, Slc3a2, Selplg

Factor: Irf2bp2 (interferon regulatory factor 2 binding protein 2)
